Slc38 family of sodium-coupled neutral amino acid transporters (SLC38)
Drosophila melanogaster, FlyBase gene groups

Identifier: FBgg0000660
Parent terms: subgroup of Transmembrane carrier proteins (SLC)

Members (2):
- CG13743 (uncharacterized protein)
- CG30394 (uncharacterized protein)
